Meriones unguiculatus: curated Gene Ontology annotations
Source: UniProt-GOA
Evidence codes: EXP inferred from experiment; IDA direct assay; ISS sequence or structural similarity

Golgi apparatus (cellular component, GO:0005794)
- ADRB2 (Beta-2 adrenergic receptor): located in, ISS

apical plasma membrane (cellular component, GO:0016324)
- SLC16A1 (Monocarboxylate transporter 1): located in, ISS

basolateral plasma membrane (cellular component, GO:0016323)
- SLC16A7 (Monocarboxylate transporter 2): located in, ISS
- SLC26A5 (Prestin): located in, IDA (part of cochlear outer hair cell) PMID:11435925
- SLC16A1: located in, ISS

cytoplasm (cellular component, GO:0005737)
- SLC16A7: located in, ISS
- MIF (Macrophage migration inhibitory factor): located in, ISS
- HPRT1 (Hypoxanthine-guanine phosphoribosyltransferase): located in, ISS
- CRYAA (Alpha-crystallin A chain): located in, ISS
- TP53 (Cellular tumor antigen p53): located in, ISS

cytoskeleton (cellular component, GO:0005856)
- Q5W9H6 (Beta-actin): located in, ISS

dense body (cellular component, GO:0097433)
- Q5W9H6: located in, ISS

early endosome (cellular component, GO:0005769)
- ADRB1 (Beta-1 adrenergic receptor): located in, ISS
- TACR1 (Substance-P receptor): located in, ISS
- ADRB2: located in, ISS

endoplasmic reticulum (cellular component, GO:0005783)
- AMBP (Protein AMBP): located in, ISS

extracellular region (cellular component, GO:0005576)
- AMBP: located in, ISS
- CGA (Glycoprotein hormones alpha chain): located in, ISS
- MIF: located in, ISS
- IL5 (Interleukin-5): located in, ISS
- IFNG (Interferon gamma): located in, ISS
- FSHB (Follitropin subunit beta): located in, ISS
- IL10 (Interleukin-10): located in, ISS

focal adhesion (cellular component, GO:0005925)
- Q5W9H6: located in, ISS

follicle-stimulating hormone complex (cellular component, GO:0016914)
- CGA: part of, ISS
- FSHB: part of, ISS

lateral plasma membrane (cellular component, GO:0016328)
- SLC26A5: located in, EXP PMID:11435925; located in, ISS

microtubule cytoskeleton (cellular component, GO:0015630)
- TUBA1B (Tubulin alpha-1B chain): is active in, ISS

mitochondrial inner membrane (cellular component, GO:0005743)
- AMBP: located in, ISS

mitochondrion (cellular component, GO:0005739)
- TP53: located in, ISS

nuclear membrane (cellular component, GO:0031965)
- AMBP: located in, ISS

nucleolus (cellular component, GO:0005730)
- TP53: located in, ISS

nucleus (cellular component, GO:0005634)
- CRYAA: located in, ISS
- TP53: located in, ISS

plasma membrane (cellular component, GO:0005886)
- SLC16A7: located in, ISS
- Q5W9H6: located in, ISS
- ADRB1: located in, ISS
- TACR1: located in, ISS
- ADRB2: located in, ISS
- AGTR1 (Type-1 angiotensin II receptor): located in, ISS
- AGTR2 (Type-2 angiotensin II receptor): located in, ISS
- AMBP: located in, ISS
- SLC16A1: located in, ISS

protein-containing complex (cellular component, GO:0032991)
- ALB (Albumin): part of, ISS

G protein-coupled receptor signaling pathway (biological process, GO:0007186)
- CGA: involved in, ISS
- FSHB: involved in, ISS

GMP catabolic process (biological process, GO:0046038)
- HPRT1: involved in, ISS

IMP metabolic process (biological process, GO:0046040)
- HPRT1: involved in, ISS

adenylate cyclase-activating G protein-coupled receptor signaling pathway (biological process, GO:0007189)
- TACR1: involved in, ISS

adenylate cyclase-activating adrenergic receptor signaling pathway (biological process, GO:0071880)
- ADRB1: involved in, ISS
- ADRB2: involved in, ISS

adenylate cyclase-inhibiting G protein-coupled receptor signaling pathway (biological process, GO:0007193)
- ADRB3 (Beta-3 adrenergic receptor): involved in, ISS

adenylate cyclase-inhibiting adrenergic receptor signaling pathway (biological process, GO:0071881)
- ADRB2: involved in, ISS

bicarbonate transport (biological process, GO:0015701)
- SLC26A5: involved in, ISS

cellular oxidant detoxification (biological process, GO:0098869)
- AMBP: involved in, ISS

cellular response to calcium ion starvation (biological process, GO:0072732)
- ALB: involved in, ISS

cellular response to reactive oxygen species (biological process, GO:0034614)
- AMBP: involved in, ISS

cellular response to starvation (biological process, GO:0009267)
- ALB: involved in, ISS

cellular senescence (biological process, GO:0090398)
- TP53: involved in, ISS

chloride transport (biological process, GO:0006821)
- SLC26A5: involved in, ISS

cytochrome c metabolic process (biological process, GO:1903606)
- AMBP: involved in, ISS

guanine salvage (biological process, GO:0006178)
- HPRT1: involved in, ISS

hemoglobin metabolic process (biological process, GO:0020027)
- AMBP: involved in, ISS

hypoxanthine metabolic process (biological process, GO:0046100)
- HPRT1: involved in, ISS

hypoxanthine salvage (biological process, GO:0043103)
- HPRT1: involved in, ISS

interleukin-10-mediated signaling pathway (biological process, GO:0140105)
- IL10: involved in, ISS

lactate transmembrane transport (biological process, GO:0035873)
- SLC16A7: involved in, ISS

maintenance of blood vessel diameter homeostasis by renin-angiotensin (biological process, GO:0002034)
- AGTR1: involved in, ISS

microtubule cytoskeleton organization (biological process, GO:0000226)
- TUBA1B: involved in, ISS

necroptotic signaling pathway (biological process, GO:0097527)
- TNFa (Tumor necrosis factor): involved in, ISS

negative regulation of B cell proliferation (biological process, GO:0030889)
- IL10: involved in, ISS

negative regulation of cardiac muscle cell apoptotic process (biological process, GO:0010667)
- ADRB2: involved in, ISS

negative regulation of cell growth (biological process, GO:0030308)
- TP53: involved in, ISS

negative regulation of cytokine production involved in immune response (biological process, GO:0002719)
- IL10: involved in, ISS

negative regulation of inflammatory response (biological process, GO:0050728)
- IL10: involved in, ISS

negative regulation of interleukin-6 production (biological process, GO:0032715)
- IL10: involved in, ISS

negative regulation of membrane protein ectodomain proteolysis (biological process, GO:0051045)
- IL10: involved in, ISS

negative regulation of mitochondrial depolarization (biological process, GO:0051902)
- ALB: involved in, ISS

negative regulation of smooth muscle contraction (biological process, GO:0045986)
- ADRB3: involved in, ISS

nucleotide-excision repair (biological process, GO:0006289)
- TP53: involved in, ISS

oligodendrocyte apoptotic process (biological process, GO:0097252)
- TP53: involved in, ISS

phospholipase C-activating tachykinin receptor signaling pathway (biological process, GO:0007209)
- TACR1: involved in, ISS

plasma membrane lactate transport (biological process, GO:0035879)
- SLC16A1: involved in, ISS

positive regulation of B cell apoptotic process (biological process, GO:0002904)
- IL10: involved in, ISS

positive regulation of ERK1 and ERK2 cascade (biological process, GO:0070374)
- ADRB3: involved in, ISS

positive regulation of apoptotic process (biological process, GO:0043065)
- TP53: involved in, ISS

positive regulation of autophagosome maturation (biological process, GO:1901098)
- ADRB2: involved in, ISS

positive regulation of cardiac muscle cell apoptotic process (biological process, GO:0010666)
- ADRB1: involved in, ISS
- ADRB2: involved in, ISS

positive regulation of cardiac muscle cell contraction (biological process, GO:0106134)
- ADRB2: involved in, ISS

positive regulation of cytokine production (biological process, GO:0001819)
- IL10: involved in, ISS

positive regulation of dopamine metabolic process (biological process, GO:0045964)
- HPRT1: involved in, ISS

positive regulation of lipid catabolic process (biological process, GO:0050996)
- ADRB3: involved in, ISS

positive regulation of lipophagy (biological process, GO:1904504)
- ADRB2: involved in, ISS

positive regulation of macroautophagy (biological process, GO:0016239)
- IL4 (Interleukin-4): involved in, ISS

positive regulation of steroid biosynthetic process (biological process, GO:0010893)
- CGA: involved in, ISS

positive regulation of transcription by RNA polymerase II (biological process, GO:0045944)
- IL10: involved in, ISS

purine nucleotide biosynthetic process (biological process, GO:0006164)
- HPRT1: involved in, ISS

purine ribonucleoside salvage (biological process, GO:0006166)
- HPRT1: involved in, ISS

pyruvate transmembrane transport (biological process, GO:1901475)
- SLC16A7: involved in, ISS
- SLC16A1: involved in, ISS

regulation of circadian sleep/wake cycle, sleep (biological process, GO:0045187)
- ADRB1: involved in, ISS

regulation of signaling receptor activity (biological process, GO:0010469)
- CGA: involved in, ISS

response to glucocorticoid (biological process, GO:0051384)
- IL10: involved in, ISS

response to molecule of bacterial origin (biological process, GO:0002237)
- IL10: involved in, ISS

succinate transmembrane transport (biological process, GO:0071422)
- SLC16A1: involved in, ISS

ATP-dependent DNA/DNA annealing activity (molecular function, GO:0036310)
- TP53: enables, ISS

DNA binding (molecular function, GO:0003677)
- ALB: enables, ISS
- TP53: enables, ISS

G protein activity (molecular function, GO:0003925)
- ADRB3: enables, ISS

GTP binding (molecular function, GO:0005525)
- TUBA1B: enables, ISS

GTPase activity (molecular function, GO:0003924)
- TUBA1B: enables, ISS

IgA binding (molecular function, GO:0019862)
- AMBP: enables, ISS

angiotensin type I receptor activity (molecular function, GO:0001596)
- AGTR1: enables, IDA PMID:9757050

angiotensin type II receptor activity (molecular function, GO:0004945)
- AGTR2: enables, ISS

antioxidant activity (molecular function, GO:0016209)
- AMBP: enables, ISS

beta1-adrenergic receptor activity (molecular function, GO:0004940)
- ADRB1: enables, ISS

beta2-adrenergic receptor activity (molecular function, GO:0004941)
- ADRB2: enables, ISS

beta3-adrenergic receptor activity (molecular function, GO:0015052)
- ADRB3: enables, ISS

chloride:bicarbonate antiporter activity (molecular function, GO:0140900)
- SLC26A5: enables, ISS

chondroitin sulfate binding (molecular function, GO:0035374)
- AMBP: enables, ISS

collagen fibril binding (molecular function, GO:0098633)
- AMBP: enables, ISS

copper ion binding (molecular function, GO:0005507)
- TP53: enables, ISS

dopachrome isomerase activity (molecular function, GO:0004167)
- MIF: enables, ISS

enterobactin binding (molecular function, GO:1903981)
- ALB: enables, ISS

fatty acid binding (molecular function, GO:0005504)
- ALB: enables, ISS

follicle-stimulating hormone activity (molecular function, GO:0016913)
- CGA: enables, ISS
- FSHB: enables, ISS

guanine phosphoribosyltransferase activity (molecular function, GO:0052657)
- HPRT1: enables, ISS

heme binding (molecular function, GO:0020037)
- AMBP: enables, ISS

hypoxanthine phosphoribosyltransferase activity (molecular function, GO:0004422)
- HPRT1: enables, ISS

identical protein binding (molecular function, GO:0042802)
- SLC16A7: enables, ISS
- HPRT1: enables, ISS

lactate transmembrane transporter activity (molecular function, GO:0015129)
- SLC16A7: enables, ISS

lactate:proton symporter activity (molecular function, GO:0015650)
- SLC16A1: enables, ISS

magnesium ion binding (molecular function, GO:0000287)
- HPRT1: enables, ISS

oxidoreductase activity, acting on NAD(P)H, heme protein as acceptor (molecular function, GO:0016653)
- AMBP: enables, ISS

oxygen binding (molecular function, GO:0019825)
- ALB: contributes to, ISS

phenylpyruvate tautomerase activity (molecular function, GO:0050178)
- MIF: enables, ISS

protein homodimerization activity (molecular function, GO:0042803)
- AMBP: enables, ISS
- SLC26A5: enables, ISS

pyridoxal phosphate binding (molecular function, GO:0030170)
- ALB: enables, ISS

pyruvate transmembrane transporter activity (molecular function, GO:0050833)
- SLC16A7: enables, ISS

sepiapterin reductase (NADP+) activity (molecular function, GO:0004757)
- SPR (Sepiapterin reductase): enables, ISS

serine-type endopeptidase inhibitor activity (molecular function, GO:0004867)
- AMBP: enables, ISS

solute:proton symporter activity (molecular function, GO:0015295)
- SLC16A1: enables, ISS

structural constituent of cytoskeleton (molecular function, GO:0005200)
- TUBA1B: enables, ISS

succinate transmembrane transporter activity (molecular function, GO:0015141)
- SLC16A1: enables, ISS

succinate:proton symporter activity (molecular function, GO:0097434)
- SLC16A1: enables, ISS

symporter activity (molecular function, GO:0015293)
- SLC16A7: enables, ISS

toxic substance binding (molecular function, GO:0015643)
- ALB: enables, ISS
